Organism: Mus musculus
Source: MSigDB 2026.2.Mm, GO cellular component

Members (151):
Adrm1, Adrm1b, Afg3l1, Afg3l2, Arxes1, Arxes2, Atxn7, Atxn7l3, C3, Capn1, Capn2, Capns1, Capns2, Casp1, Casp2, Casp3, Casp6, Casp7, Casp8, Casp9, Cfh, Cfhr4, Cfi, Cflar, Cradd,
Dmwd, Dnajb2, Elp2, Eny2, Erap1, Espl1, F10, F11, F2, F3, F7, Fadd, Fap, Fcna, Fcnb, Gpaa1, Hspb1, Htra2, Ide, Immp1l, Immp2l, Kat2a, Kat2b, Masp1, Masp2,
Mbl2, Pidd1, Pigk, Pigs, Pigt, Pigu, Plau, Plaur, Pmpca, Pmpcb, Prickle1, Proc, Psma1, Psma2, Psma3, Psma4, Psma5, Psma6, Psma7, Psma8, Psmb1, Psmb10, Psmb11, Psmb2, Psmb3,
Psmb4, Psmb5, Psmb6, Psmb7, Psmb8, Psmb9, Psmc1, Psmc2, Psmc3, Psmc4, Psmc5, Psmc6, Psmd1, Psmd10, Psmd11, Psmd12, Psmd13, Psmd14, Psmd2, Psmd3, Psmd4, Psmd5, Psmd6, Psmd7, Psmd8,
Psmd9, Psme1, Psme2, Psme3, Psme4, Pttg1, Sec11a, Sec11c, Sem1, Sf3b3, Sf3b5, Sgf29, Slc10a2, Spcs1, Spcs2, Spcs3, Spg7, Supt20, Supt3, Supt7l, Tada1, Tada2a, Tada2b, Tada3, Taf10,
Taf12, Taf5l, Taf6, Taf6l, Taf9, Thbd, Tpsab1, Tpsb2, Trim27, Trrap, Ubqln4, Ubr1, Uchl5, Uqcrc1, Usp1, Usp12, Usp22, Usp25, Usp46, Usp7, Vcp, Wdr20, Wdr20rt, Wdr48, Zfand2a,
Zfand2b

Gene list: GOCC_PEPTIDASE_COMPLEX
peptidase complex
Exact source: GO:1905368
